MP:0008483 increased spleen germinal center size
Mus musculus, Enrichr library MGI Mammalian Phenotype 2017

Set type: genes associated with a phenotype

Genes (16):
- Becn1 (beclin 1, autophagy related)
- Efhd2 (EF hand domain containing 2)
- Lgals9 (lectin, galactose binding, soluble 9)
- Mir146 (microRNA 146)
- Ncoa3 (nuclear receptor coactivator 3)
- Pkn1 (protein kinase N1)
- Ptpn22 (protein tyrosine phosphatase, non-receptor type 22 (lymphoid))
- Rgs13 (regulator of G-protein signaling 13)
- S1pr2 (sphingosine-1-phosphate receptor 2)
- Scarf1 (scavenger receptor class F, member 1)
- St3gal2 (ST3 beta-galactoside alpha-2,3-sialyltransferase 2)
- St6galnac2 (ST6 (alpha-N-acetyl-neuraminyl-2,3-beta-galactosyl-1,3)-N-acetylgalactosaminide alpha-2,6-sialyltransferase 2)
- Tnfrsf13b (tumor necrosis factor receptor superfamily, member 13b)
- Tnfrsf21 (tumor necrosis factor receptor superfamily, member 21)
- Tnfsf13 (tumor necrosis factor (ligand) superfamily, member 13)
- Tyrobp (TYRO protein tyrosine kinase binding protein)
